ZNF532 (zinc finger protein 532)
Homo sapiens, ChEA3 tissue library, endocrine glands

Content: genes co-expressed with the factor in samples of this tissue

Co-expressed genes (300):
RBMS2, SPG11, MYO5C, CUBN, LRIG3, NAV2, MAP3K1, PTPRM, GRHL2, NTRK2, DOCK3, UTRN, WTIP, SORL1, NT5C2, TRANK1, CCDC187, HEG1, ITSN2, ASAP2, AFF1, KIAA1217, MTHFR, SPTLC3, CFAP70,
ZNF10, RP1-3E10.2, AFDN, USP54, IKZF2, COL4A3, CYB5R4, DOP1A, DDX17, ACP6, ZNF354B, GAPDHP39, HYDIN2, SLC4A5, ITGA9, SULF1, MCTP2, CFLAR, RAPGEF3, OCLN, CTNND1, ARHGEF17, AP000769.1, RP11-317B17.4, SNX1,
POGZ, CTD-2553L13.7, EPB41L4A, DOCK9, SPTAN1, DUXB, PKP4, RALGAPA2, SENP6, ZNF84, ZNF676, LTBP2, AC104058.1, KDM4C, ZNF736, DNAH7, ATP13A4, ENOSF1, STK33, PTPN13, BPTF, CELSR2, CCDC125, AL513122.2, PATJ,
PARP14, NIPAL3, DOCK1, RGPD6, ERVW-1, OLFML2A, ZNF471, MKRN5P, RP11-106E7.1, RNF144B, NKTR, CPLANE1, ITIH5, DAPK2, CLUHP3, PCM1, MDM4, RP11-220I1.4, MPRIP, KIAA1671, RP11-848G14.5, BNIP3P30, TSHR, LRRC37A2, DYNC2H1,
RP11-403I13.10, LRRC37A4P, NDUFB4P6, NDUFA3P2, SH3BGRL2, CHMP4BP1, ATF7IP, MTR, NMNAT1P1, PTPN21, RP11-342L8.2, SYNE2, TARBP1, KANK1, BMPR1A, NANOGP4, AC026348.1, UNC5C, PARP8, BOC, MAGI1, ATP9B, DCAF8, PLXNA2, MACF1,
ZNF875, RP11-822E23.6, SETX, CDCA4P1, RP11-677M14.6, SLC2A3P2, GLCCI1, RP11-320P11.1, UACA, HTR1DP1, ALPK1, MRPS18AP1, EFCAB13, ESYT3, RFFL, SATB1, MTRFR, NSD1, DDX3P1, SHE, ACVR1, ZC3H11D, AMY2B, MYO9A, AC124312.1,
MAGI3, CLIP4, HECTD4, GPCPD1, ZNF91, EZH1, ARID1B, CRYBG3, AKAP13, CCDC148, LRBA, RP3-388M5.8, NR3C2, GTF2I, KAT6B, PLEKHH1, CFAP44, PLXNB1, SASH1, HLA-DQA1, FAM111A, NOPCHAP1, ZNF606, ST6GAL2, JMJD7-PLA2G4B,
ZNF727, NCOR1, CHD6, WDR86, PPP1R21, LONP2, FARP1, EPHA4, CPVL, PAK1, REL, COL14A1, GOLGB1, RFTN1, DNM1P47, RP11-73E6.2, NF1, NEBL, FNTA, EFHC1, ATL2, ZNF507, ERCC6, RP11-95J11.1, PFKFB2,
GOLGA8N, EIF4B, IFT81, ITPR3, TG, TRMT9B, NOD1, LRP2, DMTF1, JADE1, B4GALNT2, NRSN1, B3GAT1, IFT172, BICD1, AC011816.1, TANC1, RP11-114N19.5, TRIB1, INO80D, EPB41L5, RP11-427P5.2, MARF1, SIK3, CTC-493P15.2,
MYO15B, SLC5A3, CREBBP, MYCBP2, ARAP2, TNRC6C, FMNL3, NCMAP, PHB1P6, DSP, PLEKHG3, NUMA1, PTPRJ, KDM2A, BMP2KL, RP11-137L10.5, RP11-98J23.1, ARHGAP31, VPS13D, PLPP3, ADGB, ZSCAN30, AC107081.1, OR52B6, HMGN2P28,
TRAK1, RCOR3, MYLIP, TRAK2, SULT1C2, TAF1, FNBP4, TSGA10, AP000347.2, DNAH6, RABGAP1, KIAA0825, ABI2, PUM2, NBPF12, HYDIN, CMAHP, DDX10P1, OR2A13P, OR2A7, RNF146, BBS9, TRMT44, ZNF300P1, RP11-376N17.4,
RPL23AP40, GOLGA8B, MAN1A2, CTAGE4, GLG1, FRK, CARINH, SLC20A2, BCL2, RP11-927P21.8, HEATR9, KDM3B, ST3GAL1, CC2D2B, BMP7, C12orf71, AC005042.2, N4BP2L2, CARNS1, PAX8, VEZT, ZNF486, NPHP4, SNX18P3, LAMA1
